Transcription factor: ZNF90 (zinc finger protein 90)
Species: Homo sapiens
Database: ChEA3 tissue library, other lower GI
Content: genes co-expressed with the factor in samples of this tissue

Co-expressed genes (300):
LDLRAD2, CTB-63M22.1, EIF2S2, RMND5B, TBCA, PDCD5, TMA16, NSRP1, TMA7, WDR70, PET100, AC016739.2, TCEAL9, FRG1, SYF2, MRPL1, DDX18, NSA2, COMMD4, NDUFC1, SNRPF, RPL34, SEM1, HSPBP1, FAM133B,
CNPY2, MRPS26, TRAPPC5, RPL38, EMX2, METAP2, PHKG1, FSCN3, RPS28, CWF19L2, EIF3CL, CCDC174, RSRC1, ATP5MF, PSMC1, NDUFA3, ATP5IF1, GADD45GIP1, CIRSR, ABCF1, MRPS15, BRD3, MRPS21, RAB13, ATP5MG,
ZCCHC9, PFDN1, NRDE2, SNRPB2, BLOC1S1, CEBPZ, CBX3, RP11-452N17.1, MPG, TRMT112, EIF5B, COX6B1, RPL36AL, CETN2, NDUFB9, SNU13, PDAP1, LSMEM2, KRTCAP2, HNRNPM, RPS27L, MED19, NDUFV3, PHPT1, PFDN2,
COX7C, KNOP1, SLC19A1, FRG1HP, TIMM44, ZNHIT1, NDUFS5, FKBP2, UQCRQ, MRPL57, RPL37, CINP, RPL36, POLR2J, PSMC3, RBM8A, SRP14, NENF, RBM34, NMT2, TMCO1, YIPF2, TIMM8B, SNX22, OST4,
UQCR10, CMSS1, WBP4, MRPL41, ZRSR2, ZCCHC17, MZT2B, ATP5ME, SNRNP27, UQCC2, TMEM223, ELOB, MRPL48, TMEM258, GEMIN6, RPL3P4, U2AF1, COX6C, MRPL33, POLR2I, EIF4E2, TAF11, RPL27A, NDUFA2, SNRNP35,
SAP18, SRRM1, LSM7, INO80B, POLR2J3, CMTM7, STUB1, SNRPG, SPCS2, POLR2L, SNRPD3, VPS28, ECI1, RAD9A, DPM3, SURF6, DDX27, AC007192.4, NAA38, GTF2F1, CTD-2192J16.22, SERF2, RSBN1L, PFDN5, CHMP2A,
MRPL52, MRNIP, HMOX2, RPS21, ATP5MJ, TOMM5, SNRPD1, SSR4, DKC1, H4C3, PDCD11, TOMM6, FSAF1, UQCR11, NDUFS8, GATD1, COX7A2, ATP5F1D, PIN4, COPE, NDUFB8, COPS6, CFDP1, NME3, ATP6V1F,
SELENOW, MSRB2, OGFOD3, VKORC1, ATP5MC1, BSCL2, MRPL20, ATP5PF, SYAP1, PSMD14, DYNC1I2, BEX3, MESD, MZT2A, UBXN11, ZC3H8, PA2G4, TSLIG1, COMMD6, NDUFA13, PQBP1, ATP5MC2, BOLA2B, MRPS33, NDUFB11,
AC104534.3, TMSB4XP4, TRAPPC2L, PI4KB, RSRC2, ZCRB1, NOP58, MRPL24, RP11-449H3.3, PAM16, ARMCX7P, MRPS12, MRPL40, NKAP, RPS4XP22, TECR, CTD-2369P2.12, BRD4, NMT1, NDUFAF2, NDUFAF3, PUM3, ROMO1, RPS29, C1orf35,
NAA10, IFT20, HMGN3, SFI1, EFNA4, ORC6, RPS9, COX17, POLR1C, APRT, CWC15, RPAIN, OTUB1, SNRPD2, RPP21, DFFA, PSENEN, LYAR, POLR2F, NME1, RFX1, RPL36A-HNRNPH2, RBX1, FAU, PSMG3,
UXT, NUDC, NDUFB2, PRP4K, MPLKIP, SUMO2, SDF2L1, TRAPPC1, MAPK9, RANBP1, SEC11A, ENKD1, ERICH1, POLR3H, IMMP1L, METRN, TBX6, TMEM18, RPS15, COXFA4, SPATS2, PTCD1, ANAPC16, NDUFB4, ID3,
TOMM7, EIF3J, GNPTG, CDK11B, AP4M1, DYNLL1, UQCRH, POLE3, GPATCH4, RFC1, CIAO2B, COX7B, GTF2H5, ST13, SERF1A, ORAI2, DPY30, MED31, NDUFA12, PHF20, IFT27, CFAP68, MTDH, LSM3, SF3B6
